Organism: Homo sapiens
Source: ChEA3 tissue library, breast
Content: genes co-expressed with the factor in samples of this tissue

Co-expressed genes (300):
TLK2, RPS6KB1, SKA2, BCAS2, PFDN4, COIL, NOL11, RBAK, TUBD1, GID8, PRMT9, ATP5F1E, E2F6, APPBP2, ZFP1, RMP64, AAGAB, SUPT4H1, CSDE1, ZNF148, RAB22A, CHMP2B, UBA5, SIKE1, STX17,
EBAG9, BARD1, PSMD6, TRIM37, HMGB1, HMGN1, ZNF267, PRELID3B, ATMIN, HIPK1, STRBP, RABIF, NMD3, SNX4, SPTSSB, THOC7, JARID2, HEATR6, RBM8A, CHURC1, GPHRB, BAG5, TRIQK, NRAS, FAM217B,
CBX3, GABPB1, ASB7, PPP2R5E, PSMD12, NCOA3, DCUN1D1, ZC3H15, PSMA4, MOB4, RAE1, SPOPL, AP4B1, PSMC6, OTUD6B, PPM1D, GCA, BLOC1S2, SPICE1, NRCAM, INTS2, RBM17, PSMD7, HENMT1, SUMO3,
ZBTB26, RPE, CCZ1B, ZNF572, MRPS21, MED13, CEP15, SELENOT, TBK1, ASTE1, H3-3B, ZBTB11, ATAD2B, ZNF845, DHX40, RNF139, NUCKS1, DSCAM, MAPK6, TSN, USP32, SKIC8, METTL18, BRIP1, SET,
PDS5B, C3orf38, RP11-382A20.3, FAM106DP, COQ10B, BCLAF1, PRPF40A, ATP5MJ, ZNG1B, MRFAP1L1, CMTR2, SNRPG, MBNL3, PSMC1, RTF2, SLC35A1, SULF2, TMCC1, PRMT6, CYRIB, RPS15A, SEC22B, PPP1R3D, LRRC37A16P, B3GALNT1,
STXBP3, ARL5A, NAA50, SLC25A24, DPY19L4, FAM120AOS, UQCRB, SNRPE, TOP2B, DDX43, CCDC47, STK26, RAMAC, BAZ1A, DPM1, ZNF564, DCLRE1B, DBF4, PTBP3, IST1, ETFA, VAPB, PRPF39, PRKAR1A, ZMAT2,
ARMC8, SLC44A1, PPP1R2, KLHL28, KMT5B, OSGIN2, ATF1, ZBTB1, AFTPH, DCAF13, NBN, CTCF, ZNF138, THUMPD3, TYW2, ASF1A, TBC1D30, RP11-146B14.1, NUFIP1, LRIF1, VPS72, CALM1, BRK1, ISOC1, TATDN1,
ZBTB6, GNA13, RP11-178C3.6, ZNF75D, ZNF443, PPIC, TPTE, KDM5B, ZFP62, FLVCR2, ZNF12, MAP3K2, MORF4L1, RMND5B, CLTC, PLEKHF2, CHD6, SCAMP1, UGDH, GOLGA5, SRSF1, ALG10, XPA, TAF11, SPPL2A,
MRPS14, ZUP1, MREG, GSKIP, NSMCE2, PSPC1, STYX, ATXN7, ZMYND11, ATPSCKMT, SYTL2, VTA1, TRPM7, TDG, TTC5, UBE4A, COX7A2L, ZBTB14, EEF1AKMT1, FANCM, NGDN, ENOX2, ENSA, EPM2AIP1, GTF3C3,
USP10, TTF2, ATP9A, RARS2, VCPKMT, ZNF654, CETN2, HSBP1, PPM1A, PARD6B, RPAP3, USP3, PPP6C, SYTL5, GPHRA, TMX1, TDRKH, WDR5B, SUMO1, ATP5MG, GPD2, RMDN1, SYT10, ZNF597, DNAJC2,
SPOP, TOPBP1, GTPBP4, CCDC59, HSPD1P11, OSBPL11, FTSJ3, PRPF18, ZDHHC20, PPP4R2, TMEM18, C1orf56, UPF2, TMEM183A, GZF1, WWOX, MRPL50, GLCCI1, STAG1, MED4, TIGD7, SLC9A2, VANGL1, KPNA1, MSX2,
DDX6, STAM2, BCAS3, RAD51C, ATP6V1G1, IREB2, RRN3, INTS8, NEDD1, VPS45, TMEM243, SNRPB2, SLC7A2, PPP1R15B, CAND1, MPZL3, IQCB1, FUNDC1, MAP10, ARPP19, SMIM14, SRBD1, ZNF14, LLPH, EIF5

Transcription factor: MBD4 (methyl-CpG binding domain 4, DNA glycosylase)
